# phosphatidylethanolamine biosynthetic process

Organism: Bos taurus
Source: Gene Ontology annotations
Aspect: biological process
Evidence codes: IBA biological aspect of ancestor; IEA electronic annotation; ISS sequence or structural similarity

The chemical reactions and pathways resulting in the formation of phosphatidylethanolamine, any of a class of glycerophospholipids in which a phosphatidyl group is esterified to the hydroxyl group of ethanolamine.

Genes annotated directly (5):
- ALOX15 (arachidonate 15-lipoxygenase): involved in, ISS; IEA
- CHKA (choline kinase alpha): involved in, IBA; IEA
- PCYT2 (phosphate cytidylyltransferase 2, ethanolamine): involved in, IEA; ISS; IBA
- PISD (phosphatidylserine decarboxylase): involved in, ISS; IBA; IEA
- SELENOI (selenoprotein I): involved in, ISS; IBA; IEA

Genes annotated directly: involved in, IBA (4):
CEPT1, ETNK1, ETNK2, CHKB

Identifier: GO:0006646
Synonyms: phosphatidylethanolamine anabolism; phosphatidylethanolamine biosynthesis; phosphatidylethanolamine formation; phosphatidylethanolamine synthesis
Parent terms: is a phosphatidylethanolamine metabolic process; is a glycerophospholipid biosynthetic process
